# 19946333-Table2

Organism: Homo sapiens
Source: Harmonizome dataset GeneSigDB Published Gene Signatures
Set type: PubMedID
Association: gene-PubMedID associations by PubMedID of publication reporting gene signature
Measurement: association by data aggregation

Genes (26):
- AATF (apoptosis antagonizing transcription factor)
- AKAP9 (A-kinase anchoring protein 9)
- CARD10 (caspase recruitment domain family member 10)
- CD81 (CD81 molecule)
- DNAJB2 (DnaJ heat shock protein family (Hsp40) member B2)
- EIF5 (eukaryotic translation initiation factor 5)
- FZD7 (frizzled class receptor 7)
- GADD45B (growth arrest and DNA damage inducible beta)
- GP1BB (glycoprotein Ib platelet subunit beta)
- IGFBP7 (insulin like growth factor binding protein 7)
- LIMK2 (LIM domain kinase 2)
- MAP4 (microtubule associated protein 4)
- MAPK1 (mitogen-activated protein kinase 1)
- MCL1 (MCL1 apoptosis regulator, BCL2 family member)
- PEA15 (proliferation and apoptosis adaptor protein 15)
- PMAIP1 (phorbol-12-myristate-13-acetate-induced protein 1)
- PREPL (prolyl endopeptidase like)
- PTCH1 (patched 1)
- SCNN1A (sodium channel epithelial 1 subunit alpha)
- SHISA5 (shisa family member 5)
- SLC7A5 (solute carrier family 7 member 5)
- STK11 (serine/threonine kinase 11)
- VCL (vinculin)
- VEGFA (vascular endothelial growth factor A)
- XBP1 (X-box binding protein 1)
- YY1 (YY1 transcription factor)

Study: PMID:19946333
Link: http://genesigdb.org/genesigdb/signaturedetail.jsp?signatureId=19946333-Table2
